# CLOXAZOLAM

Organism: Homo sapiens
Source: Probes & Drugs

Targets (17):
- GABRP (gamma-aminobutyric acid type A receptor subunit pi): positive allosteric modulator
- GABRB2 (gamma-aminobutyric acid type A receptor subunit beta2): positive allosteric modulator
- GABRA5 (gamma-aminobutyric acid type A receptor subunit alpha5): positive allosteric modulator
- GABRA6 (gamma-aminobutyric acid type A receptor subunit alpha6): positive allosteric modulator
- GABRE (gamma-aminobutyric acid type A receptor subunit epsilon): positive allosteric modulator
- GABRQ (gamma-aminobutyric acid type A receptor subunit theta): positive allosteric modulator
- GABRG3 (gamma-aminobutyric acid type A receptor subunit gamma3): positive allosteric modulator
- GABRG2 (gamma-aminobutyric acid type A receptor subunit gamma2): positive allosteric modulator
- GABRA1 (gamma-aminobutyric acid type A receptor subunit alpha1): positive allosteric modulator
- GABRD (gamma-aminobutyric acid type A receptor subunit delta): positive allosteric modulator
- GABRA4 (gamma-aminobutyric acid type A receptor subunit alpha4): positive allosteric modulator
- GABRG1 (gamma-aminobutyric acid type A receptor subunit gamma1): positive allosteric modulator
- GABRB1 (gamma-aminobutyric acid type A receptor subunit beta1): positive allosteric modulator
- AKR1C3 (aldo-keto reductase family 1 member C3): biochemical pActivity 5.82
- GABRA2 (gamma-aminobutyric acid type A receptor subunit alpha2): positive allosteric modulator
- GABRB3 (gamma-aminobutyric acid type A receptor subunit beta3): positive allosteric modulator
- GABRA3 (gamma-aminobutyric acid type A receptor subunit alpha3): positive allosteric modulator
